# pyrazine chemotaxis defective

Organism: Caenorhabditis elegans
Source: WormBase phenotype annotations

Failure to execute the characteristic response to pyrazine as defined by control animals. In C. elegans pyrazine is typically an attractant.

Genes whose perturbation gives this phenotype (15):
- odr-7 (Nuclear hormone receptor family member odr-7): (allele) WBPaper00002090
- R13H8.5 (ncRNA): (allele) WBPaper00004310
- ocr-2 (Ion transport domain-containing protein): (allele) WBPaper00035961
- egl-32: (allele) WBPaper00004310
- frh-1 (Frataxin, mitochondrial): (RNAi) WBPaper00041842
- R13H8.4 (ncRNA): (allele) WBPaper00004310
- odr-3 (Guanine nucleotide-binding protein alpha-17 subunit): (allele) WBPaper00001786
- egl-4 (cGMP-dependent protein kinase;cGMP-dependent protein kinase egl-4): (allele) WBPaper00004310
- R13H8.3 (ncRNA): (allele) WBPaper00004310
- osm-9 (Ion transport domain-containing protein): (allele) WBPaper00002930
- daf-16 (Forkhead box protein O): (allele) WBPaper00004310
- R13H8.6: (allele) WBPaper00004310
- che-3 (Cytoplasmic dynein 2 heavy chain 1): (allele) WBPaper00041842
- W02B3.8 (ncRNA): (allele) WBPaper00035961
- grk-2 (G protein-coupled receptor kinase 2): (allele) WBPaper00035961

Identifier: WBPhenotype:0000480
Parent terms: is a odorant positive chemotaxis defective; is a pyrazine chemotaxis variant
